Organism: Homo sapiens
Source: Enrichr library GO Biological Process 2026
Set type: genes annotated to a Gene Ontology biological process
Resource: http://www.geneontology.org/

Genes (339):
FGB, SEPTIN12, CD40, PFDN5, ANGPT1, IKBKG, HSF1, PIK3C2A, PPARGC1A, TRAPPC3, ADD2, CX3CL1, APC, TRAF2, RHBDF1, FCHO1, ANO6, TMEM35A, NRXN1, NOL3, GEMIN5, FANCA, MAPK8IP2, PDCL, GSDMD,
CD247, HSPA4, WASF1, FN1, DNAAF10, FERMT2, NCK1, KLHL12, MTX3, WNT3A, PPP6C, DLGAP5, PPIH, PREB, SAR1B, PARD3, NEMF, CENPW, NSG2, CARD10, CASP5, SOX9, NDUFAF1, TSPAN4, TIAM1,
PARD6B, KPNA3, VAMP2, CHCHD4, TRAPPC5, GAS7, CHMP2A, CASP8, TP53, AFDN, HES5, KRIT1, CCT2, SRP14, TMED10, P2RX7, PDZD11, CLTA, VAMP4, CCDC40, LAMC1, H3Y2, WDCP, NCK2, HSPA1A,
MDM2, STXBP2, PPID, RIMS1, CENPF, TFAP4, WDR19, HES1, TBCC, SRP19, MKKS, PRLR, SYNJ2, CSNK1D, TUBGCP2, WAS, CENPT, SLC7A9, SHANK1, CENPA, AXIN1, SHQ1, SRPRA, RBPMS, HSPD1,
DRC4, OAS1, UVRAG, TRAF1, SH3PXD2B, PDCD6, LRRC23, SNUPN, TTC12, FMOD, DNAAF6, COX15, TBCD, FERMT3, RIPK1, H3-5, MCU, ZC3H12A, AP2S1, ITGB1BP1, HACD1, LPXN, FADD, GAK, TBCA,
MITF, DARS1, ZNHIT6, CLTC, POGZ, CAPN3, NHERF1, ARL6, CLDN14, CD3E, NSG1, TCF4, DET1, CHCHD7, DNAJB14, OTUD6B, CAND1, AIFM1, ZW10, CASP4, SUGT1, KMT2A, CCDC39, PSMD11, TRAPPC2,
TRAPPC8, DNLZ, CLDN1, NHERF2, CLTRN, BECN1, ELOB, STING1, TBCE, FGA, VAMP1, PLEKHA7, TCP1, HFE, NCKAP1L, MAPT, RANBP9, DNAAF19, FAS, SRC, LLGL1, TSPAN33, DBNL, STXBP1, SRP9,
TRAPPC11, BAD, PSMG3, CD3G, BLM, NR4A1, TEAD2, POMP, MID1IP1, PTGES3L, ADAM10, PSMB5, SLC9A1, BBS12, KNTC1, NAPG, CASP1, CFLAR, PIH1D1, DMD, RSPH9, VBP1, FGG, PTGES3, CLU,
FCHO2, MEFV, LRRK2, TUBGCP4, DNAAF11, PEX14, KIFAP3, APOA4, GBP1, IL2RB, TMED2, SRP72, PSMG2, HSP90AA1, TRAPPC12, VAMP8, CHMP4A, BBS10, WASL, CAPZA2, DHX9, EID2, EPS15, SRP54, TRAPPC1,
OCLN, SPMAP2, ANLN, H3-3A, BRAT1, STXBP6, APBA1, SLC31A1, PILRB, GEMIN2, DRC1, PALS2, CREBBP, PDE4DIP, DNM2, BIN2, H3Y1, DNAAF2, TCAP, CXCL12, CD74, YAP1, TRAPPC4, DLG4, MIS12,
ADRM1, DRC2, MDM4, DNAAF1, HOPX, USH1C, CHMP3, SNX9, PML, STOML2, CAND2, CENPE, TRAPPC6A, PXN, DNM1L, CD2AP, HGSNAT, MTX1, SPAG1, H3-7, HIP1R, TRAPPC2B, PEF1, TBCEL, IL1RAP,
APCS, DNAI4, DMTN, CYBA, CDC123, SAR1A, MATN1, CAPZA1, REPS2, BEST1, VIL1, SRP68, MTX2, PTK2B, PFDN6, ASB2, OMA1, TMEM70, VAMP3, PSMG1, OPA1, AP2M1, COL16A1, PICALM, HSP90AB1,
IRGM, SLC2A1, PPP2R1A, IFIH1, CASQ1, CHMP4B, ANKS4B, TESPA1, FANCC, CSNK2B, BOK, TRAPPC2L, WASF3, MZB1, NIFK, DNAJB12, WIPF1, TEAD1, CUL3, SRPRB, TAPBP, FARP2, LIN7A, ADCY8, SLC25A46,
JCHAIN, AIM2, MAGI1, RSPH4A, CENPC, CALY, GTF2B, DNAAF3, GPX4, CASQ2, OTX2, HIP1, SNCA, CAPG

Gene set: Protein-containing Complex Assembly (GO:0065003)
